GO term: amine transmembrane transporter activity
Species: Bos taurus
Database: Gene Ontology annotations
Description: Enables the transfer of amines, including polyamines, from one side of a membrane to the other. Amines are organic compounds that are weakly basic in character and contain an amino (-NH2) or substituted amino group.
Identifier: GO:0005275
Synonyms: amine/polyamine transmembrane transporter activity; amino acid-polyamine transmembrane transporter activity
Parent terms: is a transmembrane transporter activity
Child terms with annotated genes: methylammonium transmembrane transporter activity (2); ethanolamine transmembrane transporter activity (4)
Aspect: molecular function
Evidence codes: IEA electronic annotation

Genes annotated directly (2):
- SLC22A16 (solute carrier family 22 member 16): enables, IEA
- SLC22A2 (solute carrier family 22 member 2): enables, IEA

Further genes annotated to more specific terms (6):
AQP8, FLVCR1, LOC509034, RHAG, SLC44A1, SLC44A2
